# head segment

Organism: Drosophila melanogaster
Source: FlyBase phenotype annotations (phenotypic class, or the anatomical structure affected)
Further genes annotated only to more specific terms: 373

Any segment (FBbt:00000003) that is part of some head (FBbt:00000004).

Genes whose perturbation gives this phenotype (1):
- exd (extradenticle): exd<1> PMID:9832527

Identifier: FBbt:00000006
Parent terms: is a segment; part of head
Child terms with annotated genes: procephalic segment (302); gnathal segment (137); embryonic head segment (54); larval head segment (83); adult head segment (266)
